# histone H3K9 monomethyltransferase activity

Organism: Canis lupus familiaris
Source: Gene Ontology annotations
Aspect: molecular function
Evidence codes: IEA electronic annotation

Catalysis of the reaction: L-lysyl9-[histone H3] + S-adenosyl-L-methionine = H+ + N6-methyl-L-lysyl9-[histone H3] + S-adenosyl-L-homocysteine. This reaction is the addition of a methyl group to the unmethylated lysine residue at position 9 of histone H3, producing histone H3K9me.

Genes annotated directly (3):
- ASH1L (ASH1 like histone lysine methyltransferase): enables, IEA
- EHMT1 (euchromatic histone lysine methyltransferase 1): enables, IEA
- EHMT2 (euchromatic histone lysine methyltransferase 2): enables, IEA

Identifier: GO:0140948
Synonyms: histone H3K9 monomethylase activity; histone lysine N-monomethyltransferase activity (H3-K9 specific)
Parent terms: is a histone H3K9 methyltransferase activity
